GO0005638 lamin filament
Mus musculus, miEAA, miRWalk GO mature

microRNAs (8):
mmu-miR-9-5p, mmu-miR-23a-3p, mmu-miR-297a-5p, mmu-miR-23b-3p, mmu-miR-34b-5p, mmu-miR-541-5p, mmu-miR-136-5p, mmu-miR-124-3p
